Tachycardia, Atrioventricular Nodal Reentry
Homo sapiens, Rat Genome Database disease ontology annotations

Abnormally rapid heartbeats caused by reentry of atrial impulse into the dual (fast and slow) pathways of ATRIOVENTRICULAR NODE. The common type involves a blocked atrial impulse in the slow pathway which reenters the fast pathway in a retrograde direction and simultaneously conducts to the atria and the ventricles leading to rapid HEART RATE of 150-250 beats per minute.

Identifier: DOID:9000787
Synonyms: Atrioventricular Nodal Reentrant Tachycardia; AV Nodal Reentrant Tachycardia
Parent terms: is a Reciprocating Tachycardia
Evidence codes: IDA direct assay

Genes annotated directly (1):
- MMP9 (matrix metallopeptidase 9): treatment, IDA PMID:15175065
